Transcription factor: FOXE3 (forkhead box E3)
Species: Homo sapiens
Database: ChEA3 tissue library, cervix
Content: genes co-expressed with the factor in samples of this tissue

Co-expressed genes (300):
KLF2P1 FAM8A6P HOXC6 ELANE UCN SMIM45 FBP2 RP11-571M6.15 C19orf81 CTD-2587H24.4 GLI1 FAM171A2 RP4-669P10.19 WNT6 SLN ZNF580 OLFM2 P2RX6P OTOF MAGEA5P HOXC9 HOMER2P1 RBMXL2 CH507-9B2.2 PRKCG
ABCG4 NRTN ANO8 MBOAT7 MIR1199 PARD6A SYCE3 RP11-460N20.7 MTCO1P18 COL26A1 HOXB5 KCNQ4 PRRT1 RP11-259G18.1 CCDC92B DNMT3L SYNGR3 PRTN3 ASIC3 ADAM11 CITED1 TMEM94 CTD-2537I9.19 CXXC1 CTD-2008P7.6
TUBB8P5 YBX1P5 RPRML RPL19P18 DKKL1 MMP15 ITPKA APLP1 IGSF8 CERS1 MT-ND4 FAM131C FAM229A HSD17B1P1 AC009065.1 TUBBP10 C19orf73 CAMK2N2 HOXC8 CLDND2 ASS1P4 ARRB2 HCN3 FAM167B ANKRD13B
CRYBB3 GBX2 CTD-2140B24.4 CA11 GDF1 KHK MTND1P15 PCGF2 AC098831.4 SIGMAR1 SOX12 URGCP-MRPS24 RBPMS2 RP11-666O2.5 IMPDH1P10 TRAP1 TMUB1 ENTPD2 CCNO SLC7A5 NOBOX FBXL16 CDCP2 TTC9B SYPL2
PRR7 H1-7 VKORC1 CACNA2D2 DIRAS1 RP4-740C4.5 STK32C CALY TUFM TMEM160 ARMC12 RPL18AP15 AMHR2 RP11-47G4.1 ABCA2 FTLP12 CBS CTB-162E12.1 GPR3 NELFCD PPP2R5D CCER2 RP5-1061H20.3 RP11-425L10.1 PPIAP22
UPK3BP1 RP11-713C19.2 REPIN1 NRGN NLGN2 MLF2 TLE2 ACTG1P4 MKRN4P SRIP3 HOXC4 TBATA ATN1 FAM234A PIGS HOXD9 RPLP2P1 NPR1 BSG CTD-2410N18.5 PRSS16 DNAAF3 RP11-566K11.2 TMEM37 PAQR6
CH507-9B2.4 NUP62 RP1-127B20.4 PSEN2 CHKB-CPT1B RP11-216L13.17 ABCD1P2 RP11-446E24.4 MSMP TSEN54 DNAI1 PLPPR2 REEP6 OLIG2 ATP2A1 TCEA2 DCST2 RP11-451J24.1 ROGDI NXPH4 DHRS11 POMGNT2 TSEN34 ELOVL3 GJA8
BCORL1 HAPLN2 RTN2 SLC45A3 TLE5 ALDOAP2 OGDH CMTM1 RHBDD2 HRCT1 ZNF524 TMEM88 ZNRF2P1 CLDN9 NIPSNAP1 SIRT3 SHISA7 LRFN1 RP11-251G23.2 SCAP RP11-1H15.1 TMEM259 DLX4 GIP ANKS6
ENTREP3 MNX1 ADCK2 INPP5J RP11-244F12.1 CH507-9B2.5 ORAI1 SLC29A1 CD70 BPIFA2 PDXP AGPAT1 AP000275.64 PODXL2 RASGEF1C RP11-350O14.18 ALG3 SEMA3F RP11-15H7.2 CTD-2616J11.11 OR2S1P AC112497.1 CNN2P9 IGLON5 GALR3
AC068522.4 AC255361.1 THAP4 ADM5 AC023491.2 RP1-130G2.1 RIMS3 ASPHD1 G6PC3 MYO1C ASPNAT RP5-1022E24.6 PARP1 CNOT3 TRIML1 EFNA2 DNAJA3 PEMT NME4 XXBAC-BPG248L24.12 RP11-726G23.10 BCL2L12 RP11-529A4.4 FTH1P27 LGALS3BP
CCNE1 CSPG5 PELP1 AC007386.3 KDELR1 ALOX12P1 RNF44 HBZ UBE2M P2RX5 ICAM5 NKX2-1 C1QL4 ATXN2L KIRREL2 VPS37D LOC440461 CTD-2192J16.22 TMEM187 C16orf96 ACO2 PRAC1 MDC1 AIFM1 PTBP1
TMCC2 ALDOAP1 KREMEN2 GDI1 AC145212.2 CNNM3 IRF3 SH3GL1P3 JSRP1 PEBP4 LRRC26 TEX46 OR8D4 FGFR3P6 DNMT3B NT5M ZNF48 RAB11FIP3 MTND6P2 CHRNA4 GAMT RP13-128O4.3 ABHD14B P2RY11 C1QL1
